# ribosome binding

Organism: Candida tropicalis MYA-3404
Source: Gene Ontology annotations
Aspect: molecular function
Evidence codes: IEA electronic annotation

Binding to a ribosome.

Genes annotated directly: enables, IEA (4):
CTRG_06245, SNL1, ANB1, CTRG_03113

Identifier: GO:0043022
Parent terms: is a ribonucleoprotein complex binding
